Organism: Homo sapiens
Source: DGIdb

Targets (6):
- ABCB1 (ATP binding cassette subfamily B member 1): NCI, PharmGKB
- ATAD5 (ATPase family AAA domain containing 5): DTC
- CYP2D6 (cytochrome P450 family 2 subfamily D member 6 (gene/pseudogene)): DTC
- DRD2 (dopamine receptor D2): inhibitor; ChEMBL, GuideToPharmacology, TEND, TTD, TdgClinicalTrial
- DRD3 (dopamine receptor D3): inhibitor; GuideToPharmacology
- KCNH2 (potassium voltage-gated channel subfamily H member 2): DTC

Compound: DOMPERIDONE
